Compound: HYDROCORTISONE
Species: Homo sapiens
Database: Probes & Drugs

Targets (14):
- MAPT (microtubule associated protein tau): biochemical pActivity 5.25
- SERPINA6 (serpin family A member 6): biochemical pActivity 7.88
- NR3C1 (nuclear receptor subfamily 3 group C member 1): agonist; biochemical pActivity 7.65; cellular pActivity 7.75; drug target
- NR3C2 (nuclear receptor subfamily 3 group C member 2): agonist; biochemical pActivity 9.88
- CYP3A4 (cytochrome P450 family 3 subfamily A member 4): biochemical pActivity 4.7
- ANXA1 (annexin A1): agonist
- CHRM1 (cholinergic receptor muscarinic 1): biochemical pActivity 6.6
- HSD17B10 (hydroxysteroid 17-beta dehydrogenase 10): biochemical pActivity 4.5
- NFKB1 (nuclear factor kappa B subunit 1): biochemical pActivity 7.85
- ARHGAP35 (Rho GTPase activating protein 35): biochemical pActivity 7.38
- SHBG (sex hormone binding globulin): biochemical pActivity 6.2
- HIF1A (hypoxia inducible factor 1 subunit alpha): biochemical pActivity 6.7
- PGR (progesterone receptor): biochemical pActivity 5.12
- GPR33 (G protein-coupled receptor 33): binding agent; biochemical pActivity 7.92
